TRPC4AP (Homo sapiens): relations recorded in curated interaction databases

TRPC4AP interacts with ARG1 (BioGRID) [PMID 37689310]; C1orf35 (BioGRID) [PMID 33961781]; CALML5 (BioGRID) [PMID 37689310]; CCDC6 (IntAct/BioGRID) [PMID 28514442, 33961781]; CHMP1B (IntAct) [PMID 16730941]; CHMP2A (IntAct) [PMID 16730941]; CHMP4C (IntAct/BioGRID/HPRD) [PMID 16730941]; CHMP5 (IntAct) [PMID 16730941]; CHMP6 (IntAct) [PMID 16730941]; CHUK (BioGRID/HPRD) [PMID 14585990]; COPS5 (IntAct/BioGRID) [PMID 21145461, 31950832, 37689310]; COPS6 (IntAct) [PMID 21145461]; COPS7A (BioGRID) [PMID 37689310]; COX4I2 (BioGRID) [PMID 33961781]; CTSD (BioGRID) [PMID 37689310]; CUL4A (IntAct/BioGRID) [PMID 16964240, 20551172, 21145461, 28514442, 31973889, 33961781 and 1 more]; CUL4B (IntAct/BioGRID) [PMID 21145461, 28514442, 31973889, 33961781]; DCAF4 (BioGRID) [PMID 30945288]; DCAF8L2 (BioGRID) [PMID 33961781]; DCD (BioGRID) [PMID 37689310]; DDA1 (IntAct/BioGRID) [PMID 20551172, 28514442, 33961781]; DDB1 (IntAct/DIP/BioGRID) [PMID 16964240, 19966799, 20551172, 26038816, 28514442, 33961781 and 2 more]; DSP (BioGRID) [PMID 37689310]; DVL1 (BioGRID) [PMID 37689310]; EPB41L5 (IntAct/BioGRID) [PMID 28514442, 33961781].
TRPC4AP interacts with FABP5 (BioGRID) [PMID 37689310]; FAM120AOS (BioGRID) [PMID 33961781]; FLNA (BioGRID) [PMID 37689310]; FRAT2 (BioGRID) [PMID 33961781]; GLMN (BioGRID) [PMID 37689310]; GPS1 (BioGRID) [PMID 33961781]; HAL (BioGRID) [PMID 37689310]; HERC1 (IntAct/BioGRID) [PMID 28514442, 33961781]; HNF4A (BIND) [PMID 14988562]; HNRNPL (BioGRID) [PMID 28611215]; IGFBP6 (BioGRID) [PMID 33961781]; IKBKB (BioGRID/HPRD) [PMID 14585990, 32889079]; IKBKG (BioGRID/HPRD) [PMID 14585990]; INTS14 (IntAct/BioGRID) [PMID 28514442, 33961781]; IQGAP1 (IntAct/BioGRID) [PMID 28514442, 33961781]; IRX1 (BioGRID) [PMID 33961781]; KDM4D (IntAct/BioGRID) [PMID 28514442, 33961781]; KIFBP (BioGRID) [PMID 37689310]; KLC1 (IntAct/BioGRID) [PMID 28514442, 33961781]; KPLCE (BioGRID) [PMID 37689310]; KPRP (BioGRID) [PMID 37689310]; LBX2 (BioGRID) [PMID 33961781]; LGALS1 (BioGRID) [PMID 37689310]; LGALS7 (BioGRID) [PMID 37689310]; LGALS7B (BioGRID) [PMID 37689310].
TRPC4AP interacts with LNP1 (BioGRID) [PMID 33961781]; LYZ (BioGRID) [PMID 37689310]; MBD3L2 (BioGRID) [PMID 33961781]; MFAP5 (BioGRID) [PMID 33961781]; MPZL1 (IntAct/BioGRID) [PMID 28514442]; MTDH (BioGRID) [PMID 22199357]; MYC (BioGRID) [PMID 20551172, 26038816]; MYH7B (BioGRID) [PMID 26496610]; NCOA1 (IntAct/BioGRID) [PMID 28514442, 33961781]; NDP (BioGRID) [PMID 33961781]; NOS1AP (IntAct/BioGRID) [PMID 28514442]; NPPA (BioGRID) [PMID 33961781]; NR3C1 (BioGRID) [PMID 31182584]; ODAPH (IntAct/BioGRID) [PMID 28514442, 33961781]; ONECUT1 (BIND) [PMID 14988562]; PCDHB11 (BioGRID) [PMID 33961781]; PLCD3 (BioGRID) [PMID 33961781]; PNMA6A (BioGRID) [PMID 33961781]; PPP1CA (IntAct/BioGRID) [PMID 19389623]; PRG2 (IntAct/BioGRID) [PMID 26186194, 28514442, 33961781]; PRRC2A (IntAct/BioGRID) [PMID 28514442]; PRRC2C (IntAct/BioGRID) [PMID 28514442]; PSMD14 (BioGRID) [PMID 30745168]; PTP4A1 (BioGRID) [PMID 28675297]; RBBP6 (IntAct/BioGRID) [PMID 28514442, 33961781].
TRPC4AP interacts with RBM11 (BioGRID) [PMID 37689310]; RBX1 (BioGRID) [PMID 20551172]; RIGI (BioGRID) [PMID 32513696]; RIPK1 (BioGRID/HPRD) [PMID 14585990]; RNMT (IntAct/BioGRID) [PMID 28514442, 33961781]; S100A16 (BioGRID) [PMID 37689310]; S100A7 (BioGRID) [PMID 37689310]; S100A8 (BioGRID) [PMID 37689310]; S100A9 (BioGRID) [PMID 37689310]; SCAF11 (IntAct/BioGRID) [PMID 28514442, 33961781]; SDR9C7 (BioGRID) [PMID 33961781]; SEC23IP (IntAct/BioGRID) [PMID 27173435]; SETD2 (IntAct/BioGRID) [PMID 28514442]; SKP2 (BioGRID) [PMID 26038816]; SMCHD1 (IntAct/BioGRID) [PMID 28514442, 33961781]; SRC (IntAct/BioGRID) [PMID 32707033]; SRPRA (BioGRID) [PMID 26496610]; SULF2 (IntAct/BioGRID) [PMID 28514442, 33961781]; TAB1 (IntAct/BioGRID) [PMID 21900206]; TGM1 (BioGRID) [PMID 37689310]; TGM3 (BioGRID) [PMID 37689310]; TNFRSF1A (BioGRID/HPRD) [PMID 14585990, 20458742]; TRADD (BioGRID/HPRD) [PMID 14585990]; TRAF2 (IntAct/BioGRID/HPRD) [PMID 14585990, 16876162]; TRIM25 (BioGRID) [PMID 29117863].
TRPC4AP interacts with TRIM32 (IntAct/BioGRID) [PMID 27173435]; TRPC1 (BioGRID) [PMID 20458742]; TRPC4 (BioGRID) [PMID 20458742]; TRPC5 (BioGRID) [PMID 20458742]; TTC4 (BioGRID) [PMID 37689310]; TUBA1A (IntAct) [PMID 27291054]; TUBB3 (IntAct) [PMID 27291054]; UBE2M (BioGRID) [PMID 28581483]; UNKL (IntAct/BioGRID) [PMID 28514442, 33961781]; VTI1A (BioGRID) [PMID 33961781].